# WT1 (WT1 transcription factor)

Organism: Homo sapiens
Source: ChEA3, Enrichr query co-occurrence library
Content: the 300 genes that most often appear with the factor in gene lists submitted for enrichment analysis

Co-occurring genes (298):
EGR1, CXCL10, FOS, MYC, DLEC1, GATA3, JUN, COL1A1, ATF3, PXDN, AURKB, KLF4, BHLHE40, NCOA3, ESR1, CXXC1, LEF1, THBS1, HOOK2, CDKN1A, PTP4A3, RUNX1, FN1, SULF1, FANCA,
TINAGL1, PTGS2, CXCL12, EGR2, CCN2, MYB, CCN1, IGFBP5, EGFR, KIT, PPARG, CCND1, ALDH1A2, SOX9, CYP1B1, GATA6, DDR2, DCN, MMP9, ETS1, VEGFA, GATA2, CCND2, SOCS2, MME,
PDGFRA, SFRP1, FGFR1, VCAN, CDH2, VIM, MEIS2, GATA4, COL5A1, SMAD3, IGFBP3, NR2F2, SGK1, PITX2, IGF2, ADAMTS1, IGF1, SOX11, COL3A1, CNTN1, BCL2, SERPINE1, NPRL3, BMP2, MMP2,
CD44, LPAR1, MEIS1, PLA2G4A, ADM, DUSP6, EFEMP1, PAX6, IL6, TWIST1, CDKN2A, COL1A2, EPAS1, TP53, PLPPR3, CDH11, NR2F1, NFIB, SERPINB8, TGFBI, OSER1, CEBPA, PDPK1, ZBTB16, IGFBP2,
TBX3, ANXA1, PLAT, DUSP12, MECOM, EBF1, TFAP2A, NR5A1, PRNP, SFRP2, PCDHB16, FOXA1, FOXC1, HOOK1, DPYSL2, PRDM1, TCF21, CEBPB, AKR1B1, LMO2, POSTN, BRCA1, FST, MAFB, IRF8,
GJA1, FGFR2, WNT5A, RGS2, MEST, KRT18, CXCR4, CHEK2, RET, CDKN1C, NR4A2, TIMP3, NDRG1, COL4A1, KDR, COL5A2, CPA4, STAT3, VSIG2, INHBA, KRT8, TAGLN, EGR3, LPL, COL12A1,
BMP7, TXNIP, STAT1, ZEB2, TGM2, BCL11A, LOX, LOXL2, MYCN, TGFB2, SLIT2, AKAP12, CLU, SOX17, TNC, HOXA5, KRT19, ID4, FLI1, MYLK, MRTFA, CDK6, F2R, CAV1, RUNX2,
LRIG1, TAL1, SOX2, CCL2, ANXA3, HMGA2, NR3C1, GHR, PENK, IGF1R, FOSB, PKN1, CEBPD, TGFBR3, EDN1, FLRT2, IGFBP4, NTRK2, FOXO1, TCF7L2, FBN1, FLT1, PLAU, IER3, POLR2D,
ASIC2, KIF26B, MAF, EDNRB, FHL2, GPC3, IRS2, ALDH1A3, ERBB4, FMO4, NFIA, ID2, DDIT4, GDF15, SGK3, PTGIS, CELSR1, ANGPTL4, SLPI, ICAM1, JUNB, SERPINE2, AGTR1, HHAT, SLC16A3,
ZFPM2, COL4A2, SLC6A2, KLF2, TBX2, BTG2, NOTCH1, EGLN3, EZH2, GADD45B, PRKCB, GSN, CACNA1A, PROM1, MGP, NCAM1, PLAGL1, ID3, HMOX1, C3, FBN2, KLF6, SEMA5A, HEY1, RUNX1T1,
BMP4, ALDH1A1, ACTA2, RND3, GADD45G, PTGER4, GNAS, PTN, APOE, VDR, NR4A1, MKI67, TCF7L1, LGALS1, MITF, PLAUR, PDGFRB, CHD6, CD36, LGALS12, GAS1, LGALS3, MLF2, IGFBP6, DUSP5,
LGALS13, TIMP1, ABCB1, CFH, LRP2, HAND2, IL33, MSX1, HIF1A, COMP, COL6A1, BRCA2, COL6A3, LAMC2, GADD45A, MEF2C, PIK3R1, BDNF, NRP1, PTX3, CITED2, NR5A2, PBX1
